# GO0010828 positive regulation of glucose transport

Organism: Mus musculus
Source: miEAA, miRWalk GO mature

microRNAs (3):
- mmu-miR-30a-5p
- mmu-miR-449a-5p
- mmu-miR-7b-5p
